GO term: chemokine (C-C motif) ligand 2 binding
Species: Homo sapiens
Database: Gene Ontology annotations
Description: Binding to chemokine (C-C motif) ligand 2.
Identifier: GO:0035715
Synonyms: CCL2 binding
Parent terms: is a C-C chemokine binding
Aspect: molecular function
Evidence codes: IEA electronic annotation

Genes annotated directly (1):
- CCR2 (C-C motif chemokine receptor 2): enables, IEA
